Gene set: Hs 729.T
Species: Homo sapiens
Database: Enrichr library DepMap WG CRISPR Screens Broad CellLines 2019
Set type: genes whose CRISPR knockout reduces the fitness of a cancer cell line
Resource: https://depmap.org/

Genes (415):
BIRC6, FANCF, RBX1, CSH2, ZDHHC8, VKORC1L1, H2BC21, UBE2C, FANCG, BRAT1, PTTG1, TRNAU1AP, DMRTA2, ST13, CYP27B1, CDC42SE1, HNRNPA0, MRPL23, SLC25A28, VPS52, CHKA, DARS2, ARHGAP11B, WBP4, UBE3D,
KRAS, ZZZ3, EML2-AS1, SLC35G6, CHLSN, ZC3H10, PHKG1, ALG6, TOX4, FAAP20, GANAB, COG7, CTDNEP1, SURF4, LUC7L2, ENSA, TNS2, ALG8, DPM1, RPUSD4, BTF3, ITGB3, OGFOD1, LINC02875, MRPL1,
SREK1, ETAA1, UBE2Z, TMEM41B, OGA, SAMD4A, TVP23C, DDX19B, VCPIP1, CNPY2, FBXO3, PEF1, SLC4A5, DIPK1A, GID8, RNF103, WDR83, STK11, GPATCH3, FANCL, LCE1E, LARP4, SLBP, STRA13, UBE2Q1,
PDS5A, DDRGK1, PSAT1, TXN2, MAPRE1, FGFR1, TXNDC17, SLC25A37, RAB10, TERF2IP, TYMS, CCDC51, RAB3GAP1, BCCIP, B4GALT3, CYFIP1, IRS2, ELOVL1, RAB7A, STRN3, ACTR3, TBL1XR1, H2BC15, CUL7, CLK2,
P2RX2, KDSR, GTF3C3, DMKN, PNISR, MRPL51, SNRPB2, EXOC2, LIN52, FZR1, EGLN1, TRAPPC2L, CCDC144NL, RELA, INTS12, EXT2, HDAC7, SLC9D1, HJV, POLE4, SNAI2, TAF4, TIGD1, RNF25, USP17L5,
ITGAV, GABPB2, VPS16, MARCHF9, GPX8, CHRNG, BRD2, VPS4A, CKS1B, PPME1, TAF3, H2BC18, PFDN4, IFNLR1, WDR54, NISCH, SH3RF2, RNASEH2A, COMMD7, OPA1, LST1, DGCR8, MSRB1, CYB5R4, EXT1,
ACSL3, TRMT6, CTAGE9, RNF181, SYVN1, YTHDF2, GATA3, HCRTR1, ATP5MC1, ZNHIT1, SIVA1, ATP5MG, GPR45, ZBED11, PRPF39, EMC6, MAEA, DPPA2, ATP6V0D1, JUN, RIF1, H1-4, GET4, MT2A, ANP32E,
TECR, POLE3, FANCC, PTAR1, SNAP29, UBIAD1, MDM2, GEMIN2, PLEKHN1, YPEL1, CD2BP2, MYG1, ACTR5, H2BC10, STUB1, E2F3, TRIM49C, TARBP2, UBE2S, FANCI, PRKAR1A, UTP6, USP1, SRSF4, ACTL7A,
HSD11B1L, ZBTB7A, SGPP1, ZSWIM7, TRIP12, CAB39, OVCA2, ATG16L1, ZBTB12, USP19, SAMHD1, GPR61, SGCE, TMEM127, ARF3, ASF1B, RAB5IF, LLPH, EAPP, KIF20B, PDE12, HNRNPA2B1, PNKD, ARF1, BTAF1,
ELAVL1, CTU1, NSMCE4A, ATXN7L3, CENPS, DSCC1, LTB4R2, GPI, SLMAP, SHLD1, C3orf38, TAF1A, UBE2K, STN1, NLRP13, PARVA, ASS1, WDR48, SOX15, RND1, TRMT10C, PDCD6IP, NAGLU, SYT2, TOMM70,
FGFR1OP2, PSMD9, RANBP9, E2F1, OR1E2, SCNM1, FANCA, HM13, EAF1, MZT2A, PITRM1, BRD8, ZC3H11A, TTC5, HOXC6, PTDSS1, TIPRL, VPS72, COA5, GPATCH1, DDN, EIF4G3, EIPR1, NUFIP1, PPP1R13L,
MRPL44, CERS2, RFFL, MOK, LIMS1, MEX3B, ALG12, CDC25B, CAMLG, AP1S3, GPHRA, DOLPP1, TULP1, DNAJA1, SMG8, CHTF18, DTD2, CHCHD5, FEM1A, ANKRD11, TRNP1, TMOD4, RMND5A, KIF18B, FOXL2,
TPM4, TRIM46, LARP1, GUCA2A, IWS1, MYL6B, UBE2G2, WASHC3, CMIP, FAAP24, GNPNAT1, GTF2F1, DPM3, PCSK9, CIRSR, COPS9, TMED10, MRPL37, TIAL1, UCN, SUDS3, C19orf25, HAPLN2, FCGR1BP, MRPS28,
COMMD3, NSUN4, SNRPA, RBM18, EGLN2, EMC2, NCOA4, FBXW11, ZNF335, FDX2, COCH, COG6, KMT5A, DDA1, KIF2C, SLX9, WASHC2C, PUM1, HTR7, PRAMEF5, CENPP, QRICH1, SLC38A2, PPIAL4D, PABIR1,
LENG1, WWTR1, POLR1G, FANCM, MXRA7, NAA30, JTB, CACYBP, ZNF511, VWA1, NDUFAF7, MSL1, STXBP1, DNAJB12, EXOC3L1, GLRX3, DERL2, DIDO1, RNF41, RAB18, OR2A1, WASHC4, OSBP, CEP55, SDF2L1,
UBALD1, KCTD10, SEPHS1, SETD5, ARPC2, COMMD8, TEAD3, CRAMP1, UPF3A, DCAF6, OST4, MAP2K7, SPTSSA, DDI2, XRCC1, ANKS6, FAAP100, ACD, CEP68, ARID1A, KNTC1, UCHL5, PRODH, MINDY2, CCNE1,
ELMO2, TSSK3, PEX11B, BBLN, H2AC18, WASHC5, ASNS, DNAJB6, HSD17B4, SCAND1, TRAF2, VPS54, PPP1R14B, EPC2, SOX10
